# cellular response to lipopolysaccharide (GO:0071222)

Organism: Drosophila melanogaster
Source: FlyEnrichr library GO Biological Process GeneRIF
Set type: genes linked to the term through PubMed papers that mention both

Genes (12):
- cad (caudal)
- ref(2)P (refractory to sigma P)
- Deaf1 (Deformed epidermal autoregulatory factor-1)
- MED28 (Mediator complex subunit 28)
- Drs (Drosomycin)
- Rel (Relish)
- Mtk (Metchnikowin)
- aPKC (atypical protein kinase C)
- egr (eiger)
- bsk (basket)
- Tak1 (TGF-beta activated kinase 1)
- Jra (Jun-related antigen)
